GO term: U2 snRNA binding
Species: Candidozyma auris
Database: Gene Ontology annotations
Description: Binding to a U2 small nuclear RNA (U2 snRNA).
Identifier: GO:0030620
Parent terms: is a snRNA binding
Aspect: molecular function
Evidence codes: IEA electronic annotation

Genes annotated directly: enables, IEA (7):
B9J08_000570 B9J08_001026 B9J08_001671 B9J08_002609 B9J08_004077 B9J08_005449 B9J08_005486
